# protein-folding chaperone binding

Organism: Xenopus laevis
Source: Gene Ontology annotations
Aspect: molecular function
Evidence codes: IEA electronic annotation

Binding to a chaperone protein, a class of proteins that bind to nascent or unfolded polypeptides and ensure correct folding or transport.

Genes annotated directly: enables, IEA (19):
- dnajc10.L (DnaJ heat shock protein family (Hsp40) member C10 L homeolog)
- bag1.L (BAG cochaperone 1 L homeolog)
- bag2.S (BAG cochaperone 2 S homeolog)
- dnaaf6.L (dynein axonemal assembly factor 6 L homeolog)
- ahsa1.S (AHA1, activator of heat shock 90kDa protein ATPase homolog 1 S homeolog)
- timm44.S (translocase of inner mitochondrial membrane 44 homolog S homeolog)
- bag5.S (BAG cochaperone 5 S homeolog)
- bag4.L (BAG cochaperone 4 L homeolog)
- grpel2.S (GrpE like 2, mitochondrial S homeolog)
- bag3.L (BAG cochaperone 3 L homeolog)
- ahsa1.L (AHA1, activator of heat shock 90kDa protein ATPase homolog 1 L homeolog)
- bag5.L (BAG cochaperone 5 L homeolog)
- cdc37.S (cell division cycle 37 S homeolog)
- sugt1.L (SGT1 homolog, MIS12 kinetochore complex assembly cochaperone L homeolog)
- grpel1.L (GrpE-like 1, mitochondrial L homeolog)
- dnajc10.S (DnaJ heat shock protein family (Hsp40) member C10 S homeolog)
- grpel2.L (GrpE like 2, mitochondrial L homeolog)
- bag3.S (BAG cochaperone 3 S homeolog)
- bag4.S (BAG cochaperone 4 S homeolog)

Further genes annotated to more specific terms (15):
dnaja1.L, dnaja1.S, dnaja2.L, dnaja2.S, dnaja4.2.S, dnaja4.L, dnajb2.L, dnajb6.L, dnajb6.S, dnajc2.L, dnajc2.S, ficd.L, ficd.S, hikeshi.L, rnf207.S

Identifier: GO:0051087
Synonyms: chaperone protein binding
Parent terms: is a protein binding
Child terms with annotated genes: Hsp70 protein binding (15)
